channel
Homo sapiens, Harmonizome dataset GeneRIF Biological Term Annotations

Set type: biological term
Association: gene-biological term associations from literature-supported statements describing functions of genes
Measurement: association by literature curation

Genes (560):
RBM25, SCN1B, SNAP25, PIEZO1, CHRM3, ACKR1, SGK3, KCNH5, PRNP, LGI1, BRAF, IL4, SCN11A, CASR, TPCN1, TMPRSS3, TRPC6, BMPR2, WNK4, MAPK3, STIM2, ITGB1, MAPKAP1, SST, GRIN2A,
SCNN1A, P2RX7, ASIC1, S100A1, CLPX, CLCN1, ASIC3, CYBB, NDFIP2, STOML2, FASLG, CHRNB1, ORAI3, KCNB1, SLC2A3, VDAC2, DERL1, LDLRAP1, DICER1, SERPINF2, CAST, KCNAB1, FTL, BCL2L11, KCNN4,
GABBR1, GCA, GJA1, MIR328, CHEK2, P2RY6, KCNE3, GRIA4, BPIFA1, KLHL1, KCNMB2, GLRA1, MAPK8, CACNA1A, ANO5, PRKAA2, CACNA1B, SLC11A2, P2RX4, CNGA3, TRPC4, COPB2, KCTD9, AHNAK, SRC,
LRRC8A, PHLPP1, CAV2, LRRC26, BCL2L1, PKD1L2, GABRA1, CATSPER2, TMBIM6, PTH, PHLPP2, GCG, GLRB, MYLK, AQP9, KCNJ1, GRIN1, KCNJ13, IAPP, AQP7, CHRNA1, GNAI2, CHRNA3, KCNMB3, KCNH3,
SMDT1, AQP2, PKD2, SCN1A, TGFB1, SCN10A, PIK3C2B, ADRA1D, PIEZO2, NPHS2, HVCN1, NTRK2, PIKFYVE, ITCH, GJB1, CLCN7, GPD1L, SLC30A1, P2RX5, ATP1A1, PRKCB, MTX1, GRIN3A, ACTN2, ABCB1,
PRKAB1, GOLGA3, NOS3, STIM1, KCNC1, REM1, KCNJ12, TRPV6, RAPGEF3, LUC7L3, GHRL, STOML1, PRKCA, TRPC5, RELA, SLC31A1, GNAQ, CANX, GABRG2, C2CD4A, KCNRG, SGK1, RGS2, ZP3, CRTC2,
TRPM4, GLRA3, CYP3A4, CHRNA4, CACNB2, GJA3, TLR4, HSPA5, PTGS2, TGM3, GSTM2, KCNMA1, REST, MYOCD, SLC12A7, TRPC3, GRIA2, TBC1D10A, TRPM2, HMOX1, CKM, PIK3CA, AGER, CALR, ADAM22,
KCNIP4, MCOLN2, TXN, TRPV5, SLC1A3, KCNK17, CNGB3, FGF14, NFKB1, S100A4, ATP2A2, CALHM1, HSP90AA1, EPB41, ERVW-1, CBX3, CCND1, CALCA, GRIK1, HMOX2, SLC26A9, OPRM1, ADCY9, GNA11, KL,
CACNA2D2, MMP23A, AQP4, PACSIN3, CACNA1C, TP53, KCNG4, TRPV2, RAB5A, SRF, CTTN, TMEM235, ABCC8, TRPM1, CLIC5, P2RX1, KCNJ10, ESR1, EFHC1, USP8, NFIC, VDR, CDKN1A, CREB1, FGF12,
MS4A12, MCOLN1, TPCN2, RAPGEF4, PTK2, TRPC7, CAMKK2, RHOA, SIRT2, TRPV4, INSR, PLN, OPN4, ZEB1, OLIG2, COPS5, KCNJ6, DPP10, SCN9A, KCNQ1, CACNA1S, S100B, KCNA6, EGFR, AGO2,
CASP3, OLR1, CLIC1, SLMAP, RYR2, GPR35, CACNB3, CLCN2, ITPR3, CALM1, AQP8, CAV1, KCMF1, KCNK10, MIR16-1, PTPN3, CACNA1I, PLCB1, AQP5, APEX1, POLR2M, GJA4, ADRB2, JAK2, WNK1,
CLIC4, MTX2, KCNA1, SCNN1B, DCD, KCNK1, SLC19A1, MAPK1, PKD1L3, SNAPIN, FLNC, ANXA6, AKT1, RYR1, EGF, PAX6, CD38, SMAD3, CACNA1F, RAB27A, BCL2, ATP2A3, PANX1, MICU2, DLG2,
KCNG3, SLC22A4, KCNJ8, KCNA5, PCSK9, STAR, SOD1, CLCNKB, KCNIP3, KCNK2, KCNQ4, PRKAG1, UCP2, APP, PKD2L1, TNF, KCNJ2, CLCA2, ASIC2, ITGB4, AGTR1, MCOLN3, SCN4A, NFATC1, KIF5B,
CLIC3, LIF, KCNJ11, TRPM3, ABCC9, SGK2, ING4, MUC1, PNKD, NOS1AP, CNGB1, ANO6, PLA2G6, FN1, SELP, NOS2, DLG1, CHRNB4, CAPN2, CACNB4, KCNJ3, KCNH2, MAPK7, CFTR, PECAM1,
HCN4, CACNA2D4, PKD1, CACNA1E, SCN8A, CACNB1, EDN1, PIK3CG, UBR4, GRIA1, SLC26A4, KCNK9, FYN, CAV3, STOM, RANGRF, TRPM8, GJC2, BMP2, FLNB, APLP1, KCNV2, PDE5A, KCNH1, PLAU,
HCN1, IGFBP5, HOMER1, RYR3, VSNL1, KCNT2, KCNK18, SCN2A, WWP2, KCNQ3, SAMM50, VDAC1, SCN3B, GJA8, ADRB3, KCNA2, PRKG1, NFATC2, TRPC1, KCNH7, CLPP, CLIC2, PLG, SSTR2, KCNMB4,
SP1, KCNA4, TCIRG1, NEWENTRY, GRIK2, KCNJ9, STX1A, TRPM5, RAB4A, NIPSNAP1, KCNK5, PTPRA, WASF2, PNPT1, ANO2, DYNLL1, FLNA, SCN5A, BSND, MIP, KCNQ2, AVPR2, KCNN3, CHRNE, GABRR1,
CACNA1G, FCER2, NLRC5, SCNN1G, CNGA2, KCNK4, NEDD4, ERBB2, CHRNB3, POPDC1, DPP6, RHCG, CASQ2, NCAM1, SLC40A1, DLG4, KCNK3, CNGA1, IL21, IGF1, CHRNB2, NLRP3, AQP1, MS4A1, CLCA1,
KCNMB1, GABRE, SNF8, TRPV1, SCN4B, AR, YWHAQ, ORAI1, TJP1, FOXO4, RACK1, AKAP9, TRAK2, HTR3B, ACTN1, SIGMAR1, KCNS3, TRPV3, CAMK2A, SLC15A1, ITPR1, MRS2, PSEN1, SNCA, HGF,
ANK3, NHERF2, IFIH1, STX8, CDH2, RABEP1, SCN2B, TRPA1, SERPINA12, PRL, GJB6, SCNN1D, CSK, NME2, KCNN2, PI4KB, MIR210, PRSS8, GABRB2, POMC, KCNE1, TRPM7, CLCN3, SCN3A, CXCR2,
USP2, PRKAA1, P2RY12, PPIB, KCND3, ANO1, HSPB7, OTOF, KCND2, KIF3B, PTGIS, ANXA5, TMEM114, KCNIP1, BACE1, NALCN, ITGA5, CACNA1D, KCNC3, PTEN, GCK, KCTD7, TLX2, NEDD4L, SERPINE1,
NUP62, AKAP1, SLC4A1, KCNE2, CLCN5, TRPM6, CACNA1H, CATSPER1, SLC14A1, MAPK14, BEST1, KCNJ18, GRK2, CACNA2D1, CKB, PTBP2, KCNIP2, ERG, CTNNB1, CLCN4, SCLT1, KCNE4, KCNC4, FKBP1B, HTR3A,
GJB2, KCNJ5, MTOR, RHAG, KCNA3, HCN2, UNC80, S100A10, NRDC, ENKUR
